Organism: Drosophila melanogaster
Source: Gene Ontology annotations
Aspect: biological process
Evidence codes: IBA biological aspect of ancestor; IMP mutant phenotype

Genes annotated directly (2):
- bif (bifocal): involved in, IBA
- CG30389 (uncharacterized protein): involved in, IBA

Shown not to apply (1):
- Fmr1 (Fragile X messenger ribonucleoprotein 1): involved in, IMP PMID:12086644

Further genes annotated to more specific terms (37):
- beat-IIIc (beaten path IIIc)
- bnl (branchless)
- CG6867 (uncharacterized protein)
- Con (Connectin)
- dpp (decapentaplegic)
- drl (derailed)
- Drl-2 (Derailed 2)
- dsh (dishevelled)
- fz2 (frizzled 2)
- Glt (Glutactin)
- hh (hedgehog)
- Hmgcr (HMG Coenzyme A reductase)
- Lsp2 (Larval serum protein 2)
- NetB (Netrin-B)
- orion (orion)
- Ptp69D (Protein tyrosine phosphatase 69D)
- Pvf2 (PDGF- and VEGF-related factor 2)
- Rac1 (Rac1)
- Rac2 (Rac2)
- RhoL (Rho-like)
- robo2 (roundabout 2)
- robo3 (roundabout 3)
- Sema1a (Semaphorin 1a)
- Sema1b (Semaphorin 1b)
- Sema2a (Semaphorin 2a)
- Sema2b (Semaphorin 2b)
- Sema5c (Semaphorin 5c)
- sli (slit)
- Sulf1 (Sulfated)
- Ten-a (Tenascin accessory)
- Ten-m (Tenascin major)
- Tl (Toll)
- unc-5 (unc-5)
- Wnt4 (Wnt oncogene analog 4)
- Wnt5 (Wnt oncogene analog 5)
- wun (wunen)
- wun2 (wunen-2)

GO term: chemotaxis
The directed movement of a motile cell or organism, or the directed growth of a cell guided by a specific chemical concentration gradient. Movement may be towards a higher concentration (positive chemotaxis) or towards a lower concentration (negative chemotaxis).
Identifier: GO:0006935
Synonyms: taxis in response to chemical stimulus
Parent terms: is a taxis; part of response to chemical
Child terms with annotated genes: positive chemotaxis (9); negative chemotaxis (24); cell chemotaxis (9)
